Organism: Homo sapiens
Source: DisGeNET, all sources
Class: Neoplastic Process

Score 0.3 or more (156):
EGFR, KRAS, ALK, CDKN2A, MET, NFE2L2, CHFR, BRAF, CASP8, ERBB2, PIK3CA, MAP2K1, PTEN, STK11, CLPTM1L, AKT2, NRAS, AKT1, APC, AXL, NQO1, E2F1, ENO2, ERCC1, FGFR1,
FHIT, FOXM1, MTOR, GSTP1, HIF1A, CXCL8, IL10, KDR, MDM2, MMP9, MYC, NOTCH3, ABCB1, RAF1, RET, ROS1, RRM1, SMARCA4, SOX2, STAT3, TERT, TGFA, NKX2-1, TP53, VEGFA,
KEAP1, RASSF1, EML4, MIR126, MIR145, MIR205, AREG, DAPK1, KIT, CA9, CDH13, RECK, SLC34A2, KDM1A, CSF3, CYP2E1, FOXO3, PXN, FGFR2, ITGB1, KIF5B, PPIA, MIR29A, BIRC5, CD74,
CHGA, FGF9, MMP1, RB1, XPC, PYCARD, MIR30C1, FASLG, E2F3, LGALS1, NDRG1, MIR638, MIR1246, CAT, CD9, MS4A1, AKR1C1, ENO1, GSTM2, ITGB4, MMP11, RRAD, SOD2, TP53BP1, UCHL1,
NCOA3, BAP1, ATF3, E2F2, E2F6, GCLC, IL6R, NEK2, PGAM1, MAP2K2, PTHLH, MXRA5, PRR13, DUSP3, GIPR, LAMC2, MT3, NNAT, PRDX1, SDC4, SYP, ADAMTS1, PRAME, PHGDH, PSAT1,
ERGIC3, SELENOS, E2F8, E2F7, MIR346, CCNH, COL7A1, CST6, CYLD, E2F5, GRIK2, HES1, OXTR, RHEB, SHMT2, PHLDA2, OSMR, CERT1, RBM7, CORO1C, LRRC59, AVEN, ZNF462, CARD18, TRMT11,
TMEM135, PLBD1, MACIR, DEUP1, SLC22A10, IL12A-AS1

Score 0.1 to 0.3 (261):
ROBO1, HRAS, HLA-A, NRG1, TERC, EGFR-AS1, CHRNA5, BPTF, IRF1, CAMK2D, CYP2A6, VTI1A, XXYLT1, ACTB, PARP1, ALB, ALDH1A1, APEX1, XIAP, ATM, BAX, CCND1, BCL2, BMI1, BRCA1,
CALCR, CASP3, CASP9, CAV1, CCK, CD44, CDA, CDH1, CDK2, CDK4, CDK6, CDKN1A, CDKN1B, CEACAM5, CEACAM3, CEACAM7, CHRNA4, CMKLR1, COL11A2, CRK, CRP, MAPK14, CTAG1B, CTLA4, CTNNB1,
CYP1A1, CYP19A1, DAB1, TIMM8A, DNMT1, EGF, EPHA2, EIF4E, EPAS1, EPHB2, ERBB3, ERCC2, ERCC5, ESR1, ESR2, EZH2, FGF2, FOXO1, FLT1, FN1, FUS, GABPA, GLI1, GRP, GSK3B,
GSTM1, HGF, HMGB1, HSPA4, HSPB1, HSP90AA1, IFI27, IFNG, IGF1, IGF1R, IGF2, IGFBP3, IL1B, IL2RA, IL6, IL17A, ISG20, JAK2, KRT19, STMN1, EPCAM, SMAD4, MCL1, MDM4, ME1,
MGMT, MLH1, MMP2, MMP7, ABCC1, MSH2, MSH3, MT-CO2, MTHFR, MUC1, NOTCH1, OGG1, PRKN, PCNA, PDCD1, PIK3CB, PIK3CD, PIK3CG, PLK1, POU5F1, PPARG, PRKCA, MAPK1, MAPK3, MAPK8,
MAP2K7, PSG2, PSMD9, PTGS2, PVT1, RAC1, RAD51, RARB, S100A2, CXCL12, SKP2, SLC2A1, SOX9, SPP1, SRC, AURKA, ADAM17, TAFAZZIN, ZEB1, TGFB1, TGFBR2, TIMP2, TNF, TOP2A, TP73,
TTF1, TWIST1, TYMS, VEGFC, VIM, XIST, XRCC1, XRCC3, CXCR4, SCLC1, AIMP2, HMGA2, TP63, BECN1, ABCC3, TNFSF10, TNFRSF10B, PROM1, FCGBP, MBD2, MTA1, KLF4, GRAP2, ABCG2, EIF4E2,
HDAC9, ZEB2, MVP, BCL2L11, ABCC4, TUBB3, YAP1, CIB1, ZNRD2, AHSA1, POSTN, DCTN6, LILRB1, BAZ1A, WIF1, TUSC2, SIRT2, EPB41L3, TBC1D9, SIRT1, SMUG1, CADM1, RNF19A, POLDIP2, LATS2,
HPGDS, CD274, FOXP3, TMED7, GDE1, MKS1, FBXW7, MEG3, ANKRD7, PIEZO2, MUL1, PPP1R2C, COL18A1, MTDH, AZIN2, UCN3, SLCO6A1, SAXO1, CBLL2, MPZL3, CTAG1A, COPD, NEAT1, DCBLD1, XKR6,
GADL1, TICAM2, GSTK1, MALAT1, MIR125A, MIR137, MIR140, MIR141, MIR143, MIR146A, MIR148A, MIR150, MIR155, MIR15A, MIR17, MIR182, MIR195, MIR200C, MIR203A, MIR21, MIR210, MIR223, MIR30A, MIR34A, MIR451A,
MIR497, MIR486-1, POU5F1P3, POU5F1P4, MCCD1P1, HOTAIR, TMED7-TICAM2, FOXP4-AS1, MTCO2P12, H3P23, H3P10

Score below 0.1, mostly text-mined (3509):
CD28, CSF2, DNMT3B, EGR1, FGFR3, HDAC1, HOXA5, IDO1, LGALS3, SMAD2, NTRK1, PECAM1, PTPN11, RRM2, TIMP1, NES, DKK1, BRMS1, TUG1, SLC12A9, GAS5, ARHGAP24, MIR149, MIR193A, MIR204,
MIR214, MIR25, MIR34B, MIR133B, MIR449A, ANXA2, BDNF, RUNX3, CCND2, CD34, CHEK1, CTNND1, DPYD, DUSP6, ERBB4, FASN, GSTT1, HMOX1, HSPA5, INSR, NME1, PAEP, SERPINE1, PDK1, PKM,
PRKAA1, PTK2, RPE65, SOX4, SPARC, THBS2, UVRAG, WEE1, NRP1, CFLAR, AURKB, KLF2, CKAP4, IL24, UBE2C, USP22, TMPRSS4, AKR1B10, PDCD1LG2, AFAP1-AS1, MIR107, MIR144, MIR186, MIR221, MIR96,
MIR338, MIR375, AGER, BAG1, BSG, DDR1, CD40, CCR7, ABCC2, CYP1B1, ELAVL2, EPO, F3, HK2, HMGA1, SMAD3, PAK1, PDGFRB, PTPA, PRKAA2, PRKAB1, RELA, S100B, CCL2, STAT1,
TGFBR1, VDR, VIP, WNT5A, XPA, PPM1D, SPHK1, HSPB3, SOCS3, XPR1, ADIPOQ, DLC1, PDCD4, IL22, ZNF654, CHPT1, ANKRD36B, MARCKSL1, WNK1, DHDDS, WLS, CD276, MIR106A, MIR142, MIR152,
MIR185, MIR206, MIR212, MIR224, MIR27B, MIR98, MIR148B, MIR330, MIR335, MIR361, MIR615, COMMD3-BMI1, CEACAM1, CALR, RUNX2, CCNB1, CDC42, CHRNA3, SLC31A1, CYP2D6, DHFR, GLS, HOXA9, HSPB2, ID1,
IL4, JAK1, CD82, LOX, MST1, MST1R, NOS1, YBX1, DDR2, PAX6, PDGFRA, PRKCB, RPL17, S100A4, SLC1A5, SMARCA1, SNAI1, SNCA, FSCN1, SOAT1, SYT1, TIMP3, TLR1, UBE2N, XRCC5,
SLC7A5, SQSTM1, CLDN1, ATG5, SPATA2, DLEC1, KHDRBS1, PPP1R13L, FSTL1, ZHX2, ATP2C1, NOB1, NOX4, TNFRSF12A, ZMYND10, SIRT6, EIF5A2, ACKR3, KIDINS220, SEMA6A, CIP2A, GORASP1, VTCN1, BRMS1L, HAVCR2,
LIN28B, LINC01194, MIR10B, MIR132, MIR139, MIR200B, MIR27A, MIR29C, MIR30C2, MIR31, MIR424, MIR494, MIR498, MIR216B, MIR1290, LINC00673, RPL17-C18orf32, ANGPT2, ANPEP, APAF1, APRT, FAS, ARRB1, BID, CD47,
CD68, CDC25A, CDH2, CDKN2B, CDX2, CFL1, KLF6, ATF2, CRYZ, DAP, DCK, ATN1, EEF1B2P2, EPHB6, ERCC4, ETFA, PTK2B, FGFR4, FOLR1, GAPDH, GAS6, GATA2, GJA1, GTF2H1, HDGF,
HNRNPA2B1, ICAM1, RPSA, LIMK1, MAD2L1, MDK, MFAP1, MIF, NUDT1, MUC5AC, NUCLEOLIN, NEDD9, NOS2, NOTCH2, PDPK1, PGR, PIM1, PLAU, PRKDC, PTCH1, RAP1A, ROCK1, S100A1, CCL21, SFRP1,
SRSF1, SLC6A8, STAT5A, STAT6, TGFBI, TGM2, THBS1, TLR4, TOP1, TXN, USP7, TFPI2, CCDC6, USP9X, SPOP, IRS2, PTTG1, CD163, PTGES, APOBEC3B, KDM4A, HDAC6, RBM5, ATG7, RALBP1,
EHD1, KLRK1, DICER1, SIRT3, BRD4, NUP62, SNHG1, LAT, DKK3, BHLHE22, SGSM3, DCTN4, MYDGF, SPHK2, AFAP1, FSD1, FSD1L, ROMO1, FENDRR, MIR134, MIR183, MIR197, MIR20A, MIR222, MIR26B,
MIR296, MIR29B1, MIR29B2, MIR30B, MIR30D, MIR34C, MIAT, MIR377, MIR378A, MIR495, MIR503, UCA1, MIR421, MIR590, MIR661, LINC00460, CDKN2B-AS1, PCAT6, MICA, TMX2-CTNND1, KLRC4-KLRK1, LOC110806263, ABL1, AHR, ALCAM,
ARG1, ASIP, ASPA, ATP7A, BMP2, BMP4, KLF5, C3, CASP7, CDKN1C, CLU, COL11A1, COX8A, CLDN7, CREBBP, CTSL, CYP24A1, DACH1, DNMT3A, DUSP1, DVL3, TYMP, EFNA1, SLC29A1, EPOR,
EPS15, FBP1, FEN1, VEGFD, FOXC1, FOXC2, NR5A2, FUT8, GEM, GHRH, GRB2, HDAC2, HMGB3, HNF4A, IGFBP7, IL2, IL7, IL13, IL18, ILK, IRS1, ITGB3, L1CAM, LAG3, LGALS9,
LIG4, LPL, LRP1, MKI67, MMP12, MMP14, MRC1, MXI1, MYBL2, NBN, NEU1, NT5E, NTRK2, NTS, OPRM1, PGF, PGK1, SERPINA1, PLA2G4A, PLG, PMAIP1, PTPRC, MOK, PLAAT4, RPL36A,
RPS6KB1, CXCL5, SFRP2, SGK1, SLC19A1, SMARCA2, SNX1, SRPK1, SSRP1, STAT5B, THY1, TLR3, TOP2B, SUMO1, VCAM1, VCP, EZR, WNT7A, XRCC2, TUSC3, MLRL, CUL4B, CUL4A, ADAM9, NR1I2,
MAP3K14, USP14, NEURL1, LONP1, NTN1, AIM2, SETDB1, NUAK1, SCO2, TRAP1, TUBA1B, TACC3, MERTK, CIB2, HTATIP2, TXNIP, CELF1, CXCR6, ADAM28, SUB1, KCNQ1OT1, ITGA11, SH2B1, LRIG1, BBC3,
SETD2, TBK1, A1CF, TRAT1, RMDN1, EGFL7, WWOX, SIX4, SPA17, IL17D, ERRFI1, KRT20, DLL4, UGT1A1, OTUD4, WRAP53, RMDN3, BRF2, STYK1, SYBU, SULF2, METTL3, USP28, ACE2, GOLPH3,
MAP1LC3B, SOX7, SESN2, ROPN1L, CCDC54, SNHG12, LMLN, DNER, FOXQ1, PRRT2, CYTOR, NLRP3, LINC00261, LINC00342, RMDN2, HOXA11-AS, IL27, ASPM, LYPD5, TRIM59, MACC1, SOX2-OT, HAGLR, MIR100, MIR106B,
MIR122, MIR130B, MIR187, MIR196A1, MIR19A, MIR200A, MIR23A, MIR23B, MIR30E, MIR33A, MIR93, ZFAS1, MIR326, MIR328, MIR337, MIR339, MIR340, MIR367, MIR425, MIR4435-2HG, MIR363, MIR410, MIR488, MIR499A, MIR504,
MIR542, MUC5B, POTEF, SPRY4-IT1, BLACAT1, NAT2, ACACA, ACTN4, ADAM10, BIN1, ANGPT1, ANXA1, ARSF, ASCL1, ATF4, ATP7B, BCL6, BRS3, KLF9, BTK, VPS51, CALCA, CCNE1, CD40LG, CDK1,
CDC25C, CDK5, CFTR, CLPTM1, CMA1, CPOX, CCN2, CUX1, CXADR, CYP2B6, DCN, ACE, DCR, GADD45A, DECR1, DSG3, DVL1, ECT2, EIF4A2, EIF4G1, ELF3, ELK1, ETS2, FER, FOLR2,
FOS, XRCC6, GATA6, GPT, NR3C1, GRPR, GSN, GYPA, H2AX, HELLS, CFH, HIP1, HK1, HLA-C, HMMR, FOXA1, HNRNPA1, HOXA1, HOXB5, HOXB7, HPRT1, PRMT1, HSPA1B, HSP90AB1, TNC,
IDH1, IFNA1, IFNA13, IFNB1, IGFBP1, IKBKB, IL1A, IL6ST, IL9, CXCR2, IL12RB2, IL16, ING1, ING2, CXCL10, EIF3E, ITGA5, ITGAE, JUN, KIR3DL1, KRT5, KRT18, LDHA, LDHB, LEP,
LOXL2, TACSTD2, MAGEA4, MCM7, KITLG, MPG, MPO, MSMB, NCAM1, NFKB1, GNE, NMBR, NOS3, OCA2, PEBP1, CDK16, CDK14, PHB1, PIK3R1, PLA2G2A, PPARD, KLK10, PSMD4, PTPN6, PTPN13,
PTPRA, RALA, RASA1, RASGRF1, REV3L, BRD2, SNORD15A, SERPINB3, CCL5, CXCL11, MAP2K4, SET, SFTPB, SFTPD, SIX1, SLC2A3, SLC3A2, SLC16A1, SNAI2, SMO, SMS, SOS1, SST, SYK, TAP1,
TBX1, TBX5, TRBV20OR9-2, TERF1, TFAP2C, TGFB2, TNFRSF1B, CRISP2, TTK, UBE2I, SCGB1A1, NR1H2, VDAC1, VWF, WNT1, WT1, XK, XRCC4, YWHAZ, ZFX, BTG2, DEK, NCOA4, TAM, DVL1P1,
FZD4, SPARCL1, ULK1, NR0B2, MAP4K3, PDXK, AKR1C3, SOCS1, TNKS, EIF3A, PEA15, RIPK1, DLK1, DLEU2, CPNE3, GPRC5A, LATS1, ARHGEF2, COX5A, NAPSA, CLOCK, PRDX6, IKBKE, FARP2, TRIM66,
AKT3, FRAT1, HIPK3, LRPPRC, TSHZ1, TRIM13, LILRB2, PAK4, RACK1, PIAS3, PRMT5, MCRS1, CAP1, SEMA4B, SIVA1, SIX2, KDM5B, POLR1G, PPARGC1A, BTG3, KLK11, DNAJB4, ADAMTS8, HHLA2, PTP4A3,
CHEK2, PUF60, NLRP1, PHLPP2, KDM6B, FBXW11, SATB2, NEDD4L, COTL1, TNFAIP8, PRDX5, PART1, WWTR1, PRPF31, DGCR5, INTS6, RABGEF1, TMEM97, MCAT, MCTS1, UHRF1, ING4, LINC00328, PLCE1, GOLM1,
BPIFA1, ZBTB7A, NLK, UIMC1, RSF1, TLR9, SOX18, TERF2IP, RIF1, LAPTM4B, NLRP2, PBK, AKIP1, RAD18, GFOD3P, CXCL16, VSIR, ATG3, PINK1, NANOG, TUBA4B, CPEB4, SRCIN1, NECTIN4, RASSF5,
TMPRSS13, TCHP, HOPX, SNORD35B, SPZ1, FOXD2-AS1, SNHG7, SACK1A, SNORD14B, SNORD14C, SNORD14D, SNORD14E, ABCC10, SCGB3A1, MUC16, EGLN2, RSS, PEBP4, CRTC2, PRSS55, CCNY, SBF2-AS1, HNF1A-AS1, USP17L2, KMT5A,
USP17L9P, BCAR4, LINC00668, MIRLET7B, MIRLET7C, MIR130A, MIR136, MIR154, MIR18A, MIR184, MIR191, MIR192, MIR198, MIR199B, MIR219A1, MIR301A, MIR32, MIR320A, MIR7-1, MIR7-2, MIR7-3, MIR95, MIR17HG, MIR135B, MIR372,
MIR374A, MIR379, MIR381, MIR382, DUXAP9, MIR448, MIR485, MIR146B, MIR520A, MIR455, CRNDE, NORAD, HNRNPA1P10, MIR411, MIR605, MIR608, MIR613, MIR92B, MIR650, MIR663A, CCR2, MIR454, MIR744, MIR935, MIR708,
AGAP2-AS1, MIR1179, MIR761, MIR3127, PANDAR, TP53COR1, CDR1-AS, SNHG14, ABCA3, ACHE, ACVRL1, ADA, ADH1A, ADRA1A, ADRA2B, ALDH3A1, ALOX15B, AMELX, ANXA5, BIRC3, APP, AQP3, AQP4, AR, RHOB,
ARR3, STS, ALDH7A1, AVP, B2M, BAK1, BCL2A1, BCL2L1, BCL2L2, BCL3, BCYRN1, PRDM1, BMP6, BMP7, BNIP3, BPI, BRCA2, C5AR1, CA8, CA11, CAPN2, CASP2, CASP4, CASP10, CASR,
CBLB, CCND3, CD27, CD80, CD38, ENTPD1, CD63, CDK9, CENPE, CHKA, CHRNB4, CHUK, CCR1, CCR4, COL1A1, COL4A3, COMT, CR1, CREB1, CRKL, CSF1R, CSK, CSTF2, CTNND2, CTSB,
CTSD, CTSS, CYBB, CYP3A4, CYP27B1, CD55, DCC, AKR1C2, DDIT3, DHX15, SARDH, DPP4, DRD2, EDNRA, EEF1A2, EFNB3, EIF4EBP1, EIF5A, ELAVL1, ELN, EPHX1, EPS8, NR2F6, EREG, ERN1,
ESD, ETV4, F2R, EFEMP1, FGF13, FOXF2, FOXD1, FLOT2, FLT4, FOLH1, FOSB, FRZB, FUT4, GATA3, GATA4, KAT2A, GDF10, GDNF, GJB2, GPC3, GLDC, GLI2, GLI3, GLUL, GML,
GNAS, SFN, GPR42, GPX4, GRIA3, GRN, CXCL1, GSPT1, GTF2B, GZMB, HAS2, HIC1, HLA-DOA, HLA-G, NR4A1, FOXA2, HNRNPC, HNRNPK, HOXC8, HOXD13, HSPA1A, HSPA2, HSPD1, IARS1, IRF8,
IDH2, IGF2R, IGFBP2, CCN1, IGKC, CXCR1, IL12A, IL15, ILF2, INPPL1, IRF3, IRF4, IRF5, ITGAV, KCNK3, KISS1, KPNA2, KRT8, KRT81, LASP1, LCK, LIPC, LMO1, LYN, TM4SF1,
SMAD6, SMAD7, MAGEA1, MAGEA3, MAOB, MAPT, MARS1, MBL2, MCC, MCM2, MDH1, MEF2D, RAB8A, CXCL9, FOXO4, MME, MMP3, MMP10, MMP15, MOS, MSI1, MT1JP, MT1X, MTAP, MT-CO1,
MTHFD1, MTR, MTRR, MMUT, MYCL, MYCN, MYD88, MYLK, NEDD4, NFATC1, NFKB2, NFKBIA, NHLH1, NMB, NNMT, NOTCH4, NTSR1, ODC1, TNFRSF11B, SERPINB2, PAX5, PBX1, PC, PFKFB3, SERPINB5,
PIK3R2, PIN1, PITX1, PITX2, PLAUR, PML, POMC, PRKACG, PRKAR1A, PRKCI, MAPK7, MAPK9, PRSS3, PRTN3, PSMD7, PSMD8, PTGER4, PTGS1, PTN, PTPN3, PYCR1, RAB27A, RAB27B, RAD9A, RAD23B,
RAP1GDS1, RARA, RARRES2, REN, REST, TRIM27, RING1, RPA1, RPL22, RPLP0, RPS6, RPS6KB2, S100A8, S100A11, SRL, CCL18, CCL19, CXCL6, SDHC, SELE, SRSF2, SRSF5, TRA2B, SIAH2, SLC5A5,
SLPI, SOX1, SOX5, SP1, SPG7, SPOCK1, SRPK2, SRY, SSTR2, SSTR4, ST13, ABCC8, TAC1, TAPBP, TAT, TBP, TCF7, TCF7L2, TCF19, TCF21, PRDX2, TEK, TERF2, TFDP1, TFRC,
TGFBR3, TGIF1, THAS, THBD, TK1, SEC62, TLR2, TSPAN7, TM7SF2, TMPO, CLDN5, TNFAIP1, TPO, HSP90B1, TRAF1, TRAF6, TNFRSF4, TXNRD1, UCP2, UMPS, VHL, YES1, YY1, TRIM25, ZYX,
SEMA3B, ARHGEF5, NR4A3, RASSF7, KMT2D, FXR1, YEATS4, ST8SIA2, AXIN1, FZD1, PLA2G10, DYRK2, CUL3, GEMIN2, BARX2, API5, KHSRP, TNFSF11, KLF7, DYNLL1, EIF3D, TNFSF13, ADAM15, TNFRSF11A, IL18R1,
IQGAP1, PER3, ARHGEF7, CPNE1, TIMELESS, ARTN, PRC1, PAPSS1, USP8, CCNE2, NEMF, SLC28A1, SCAF11, LPAR2, MTA2, CACNA2D2, NHERF2, LHX2, PPIG, KL, GDF15, TBPL1, TP53I3, CHD1L, ABCG1,
RGS6, PUM1, RASSF2, MTSS1, BMS1, CKAP5, GAB2, TLK1, KIF14, MED12, NR1I3, HNRNPDL, CHAF1A, ABCC5, DNM1L, NAMPT, FAM13A, EBI3, TRIM28, TNK2, FLOT1, MSLN, RABEPK, LANCL1, CNPY2,
TUBB4B, CARM1, KAT5, AGR2, OLFM4, CXCL13, MRPL28, CCT4, TRIM16, PDPN, NPRL2, IGF2BP3, NFAT5, MAP3K2, FRS2, PDE10A, HPSE, NMU, SMR3B, EHMT2, STIP1, EBNA1BP2, NUS1P3, FAM107A, KLK8,
RASSF8, KLF8, CILK1, MMRN1, PTGR1, TPX2, NT5C2, KDM2A, PPP1R13B, TARDBP, ANGPTL2, MMD, MAPK8IP2, RIGI, POLA2, TMEFF2, IL17RA, NIPBL, RAB26, ARMC8, SIN3A, SYF2, KLK13, HBP1, FOXD3,
PELP1, LYPD3, FOXP1, INVS, AGO2, IL37, SLCO1B3, RGCC, DROSHA, NXT1, PRSS50, SENP1, ICOS, LINC00312, MRM2, SOX8, RRM2B, PARD6A, APIP, HSPA14, PHF20, MAGEC2, PRRX2, RAB14, PIAS4,
PTRH2, RASD1, GINS2, ZFR, BCL11A, DCUN1D1, TREM1, ROBO4, DDIT4, LY6K, TRIM44, ESRP1, CMTM6, COMMD8, PINX1, TMEM100, TRIM36, BTBD7, TRPV5, MMP26, DIABLO, SMYD2, CIAPIN1, TWSG1, PCBP4,
PDSS2, RTN4, SALL4, CEMIP, DANCR, BIRC6, MTA3, DPP10, IL21, HRH4, LGR6, TGIF2, HEATR6, TP53AIP1, PRDM14, TINAGL1, MMS19, ROBO3, SOX17, MRPL41, CDK15, STK33, DERL1, CENPU, LIN28A,
SNIP1, CBLL1, DENND2D, LIMD2, MAGED4B, SPRY4, NUF2, DYNLRB1, JAM3, TATDN1, NCALD, AKT1S1, PHF5A, ABCC11, WNT3A, IL33, HTRA3, EGLN3, CMTM7, IL17F, SLC46A1, CYGB, CTHRC1, NUS1, TRIM71,
FOXR2, PDIK1L, SIK1, PLB1, SGO1, PAQR3, FEZF1-AS1, SPAAR, DDX53, CT83, MED19, ZEB1-AS1, MARCHF8, RICTOR, CASC2, TAB3, NCR3, RABL3, RGMB, HOXA-AS2, SNHG15, DLX6-AS1, ARMH1, NANOS3, CASC15,
MIRLET7E, MIRLET7G, MIR10A, MIR125B1, MIR128-2, MIR19B1, MIR211, MIR215, MIR216A, MIR217, MIR22, MIR9-3, MIR99A, MIR99B, XRCC6P5, MIR325, MIR331, MIR342, MIR345, MIR376C, MIR370, MIR196B, SUMO1P3, MIR383, MIR384,
MIR422A, MIR31HG, MIR429, MIR433, MIR452, MIR202, MIR493, MIR181D, MIR522, MIR500A, MIR502, MIR506, MIR509-1, MIR510, MIR484, CXADRP1, SFTPA1, SNHG20, SNORA80E, MIR574, MIR577, MIR582, MIR584, MIR593, MIR598,
MIR600, MIR616, MIR621, MIR625, MIR628, MIR630, MIR635, MIR641, MIR652, MIR660, SNORD118, MAGED4, USP17L24, USP17L25, USP17L26, USP17L27, USP17L28, USP17L29, USP17L30, KRT8P3, SFTPA2, MIR758, MIR671, MIR769, MIR770,
MIR675, SNHG8, MIR875, MIR873, MIR936, MIR940, MIR543, MIR874, MIR889, TMPO-AS1, MIR1258, MIR1204, MIR1271, MIR1253, MIR1304, PCNA-AS1, MIR4319, MIR4286, MIR1260B, MIR3940, MAGI2-AS3, LUCAT1, CCAT1, MINCR, LINC00968,
MIR4500, NNT-AS1, PCAT1, MIR5702, BANCR, LINC-ROR, PCAT7, TRPM2-AS, GHET1, SIK1B, IRAIN, MNS16A, H3P9, H3P28, NAT1, SERPINA3, AAMP, ABCA1, ABCA4, ACLY, ACTG1, ACY1, ADARB1, ADCYAP1, ADCYAP1R1,
ADD1, ADD3, ADH1B, ADH1C, ADH7, ADM, AGL, JAG1, AGT, AHSG, ALDH1B1, ALDH1A3, ALDH3A2, ALOX5, ALOX15, AMFR, AMPH, ANCR, ANK1, SLC25A5, ANXA4, BIRC2, APOA1, APOE, AQP1,
AQP5, ARAF, RND3, ARHGAP1, ARHGAP5, RHOH, ASNS, ASS1, ZFHX3, ATD, ATF1, ATOX1, ATP5F1A, ATP6V1E1, ATR, ATRX, AVPR2, BAAT, BAD, BAGE, BARD1, BCAT2, BCL9, TNFRSF17, BCR,
BCS1L, CXCR5, BMP1, BMX, BOK, BTF3P11, BTG1, BUB1, C4BPA, C4BPB, FMNL1, PTTG1IP, CA1, CA4, CACNA1A, CACNA1B, CALB1, CALM1, CALM2, CALM3, CAMP, CAPNS1, CASP1, RUNX1, CBL,
CBR1, CCNA2, CD1D, CD14, CD19, CD86, CD33, CD36, CD59, CD69, CD70, CD151, SEPTIN7, CDC25B, CDH3, CDH5, CDK8, CDKN2C, CDKN3, CEBPA, CEBPB, CETN1, CGA, CHI3L1, CHKB,
CHRM3, CHRNB3, CKS1B, CCR6, CNR1, CNTN1, COL1A2, COL10A1, COL17A1, MAP3K8, COX7A1, CP, CLDN4, CPS1, CRABP2, CRMP1, CRYAB, CSF1, CSH1, CSH2, CSNK2A2, CST1, CSTA, CTBP2, CX3CR1,
CYP1A2, CYP2A13, CYP2C19, CYP2C8, CYP2C9, CYP3A5, CYP3A51P, CYP17A1, CYP27A1, DAB2, DAPK3, BRINP1, DBN1, DDB1, DDB2, DDT, DDX3X, DDX5, DHX9, DEFB1, DES, DHCR24, DLG3, DLX6, DMBT1,
DMRT1, DNAH8, DNASE2, DNTT, DOCK3, DPYSL2, DRD4, DSC2, DSC3, DSG2, DSP, DSPP, SLC26A2, HBEGF, DTX1, DUSP2, DUSP4, DUT, DYRK1A, ECM1, EDN1, EDNRB, EFNA3, EGR2, EGR3,
EGR4, EIF2S1, EIF2S3, EIF4A1, ELANE, EMD, MARK2, EMP1, EMP3, CTTN, EN2, ENPEP, EP300, STOM, EPHA7, EPHB3, EPHB4, EYA4, ERG, ESRRA, ESRRB, ESRRG, ETS1, MECOM, EXTL3,
EYA2, EZH1, FAAH, FANCG, FAP, FBN2, FCGR3A, FCGR3B, FCGRT, FDX1, FGF5, GPC5, FGG, FHL1, FKBP3, FOXG1, FOXE1, FOXD2, FLI1, FLNA, FLT3, FOSL2, FPR2, FRK, GAST,
G6PD, GAGE1, GAB1, GALC, GALNS, GAP43, GART, NIPSNAP2, GDI2, GFAP, GFRA3, GHSR, GJB1, GCLM, GLRA1, GNA12, GNA15, GOT1, CXCR3, UTS2R, GPER1, GPR35, GRK5, MKNK2, GPX1,
GPX3, GRIA2, GRIN2B, GRM1, PDIA3, GSR, GSTT2, GZMA, H2AZ1, HABP2, HAGH, HAS3, HBE1, CFHR1, HINT1, HIVEP1, HLA-DMB, HLA-DRA, HLA-DRB1, HMGB2, HNRNPAB, HNRNPD, HOXA@, HOXA3, HOXA4,
HOXA10, HOXA11, HOXA13, HOXB2, HOXB9, HOXC6, HOXC11, HOXD8, HOXD10, HP, HPD, HPGD, HPR, AGFG1, HRG, HSD11B2, HSD17B1, HSPA9, DNAJB1, HTC2, HYAL1, MRPL58, CFI, IFIT2, IFN1@,
IFNA2, IFNA17, IFNGR1, IFRD1, IGFBP4, IGFBP6, RBPJ, IL1RN, IL7R, IL11, IL12B, TNFRSF9, FOXK2, INHBA, INHBC, INPP4A, INPP5D, INSL4, INSM1, IRAK2, IREB2, IRF7, ITGA1, ITGA2, ITGA2B,
ITGA7, ITGA9, ITGAM, ITGB2, EIF6, ITPR3, JAK3, JUNB, JUND, KARS1, KCNA5, KCNJ3, KCNN4, KCNQ1, KHK, KIR2DL1, KIR2DL2, KIR2DL4, KIR2DS1, KIR3DL2, KLRB1, KLRD1, KNG1, KIF11, KIFC1,
KIF22, KRT6B, KRT7, KRT14, KRT16, KRT17, LAMB3, LAMP1, LDHC, LECT2, LEPR, LETM1, LIG1, LIMK2, LLGL1, LMO7, LOXL1, LRP6, LRP5, LTA, CYP4F3, LTBR, LTF, SMAD1, SMAD5,
MAGEA10, MAOA, MARK1, MB, MCAM, MCM4, MCM6, MDFI, MDH2, ME2, MECP2, MAP3K3, MEN1, MEOX1, MEOX2, MEST, CD99, MICB, MAP3K10, MAP3K11, KMT2A, MMP13, MMP16, MMP19, CD200,
MPST, MSR1, MSRA, MT1A, MT1B, MT1E, MT1F, MT1G, MT1H, MT1M, MT1L, MTNR1A, MUC2, MUC4, TRIM37, MUTYH, MYB, GADD45B, MYH9, MYH11, MYO6, MYO10, NAP1L1, NBL1, NCBP1,
NDUFS1, NDUFS8, NEFL, NEUROD1, NF2, NFE2, NGF, NID1, NIT1, NKTR, NME2, NME4, CNOT3, NOVA1, NPAS2, NPM1, SLC11A2, NTF3, NTHL1, NTRK3, ROR1, ROR2, NUP98, OAT, OAZ1,
OGN, OPCML, OPRK1, OPRL1, SIX6, SLC67A1, ORM1, P2RX5, P4HB, FURIN, PAFAH1B1, PAH, PAK2, PAPPA, PARN, PAWR, PBX2, PCDH7, PCK2, PDB1, PDC, PDCD2, PDE3A, PDE4D, PDYN,
SERPINF1, PER1, PFN2, PIGR, PIK3C2B, PIK3C3, PKD1, PKNOX1, PKP2, PLA2G1B, PLCB3, PLCB4, PLOD2, PLP2, PMCH, PNOC, PRRX1, POLE, POLR2A, PON1, POU2F1, POU3F1, PPA1, PPARA, MED1,
PPBP, PPIB, PPP2R2A, PPP5C, PPT1, PRCC, SRGN, PRG2, PRKCD, PRKD1, MAP2K3, EIF2AK2, PRL, PROP1, PROS1, PRSS8, PSG1, PSMA4, PSMB6, PSMD10, PSPH, PTAFR, PTBP1, PTGDR, PTGER2,
PTGIS, PTK7, TWF1, PTMA, PTMAP4, PTPN1, PTPN4, PTPRD, PTPRF, PTPRH, PTPRK, PEX19, PYGB, RAB5A, RAC2, RAD17, RAD51B, RAD52, RAG2, RAP2B, RASGRF2, KDM5A, RBM3, RBP2, RCN1,
OPN1LW, RECQL, REG1A, RFC1, RFX5, RGS3, RGS4, RMRP, RNASE3, ABCE1, RORA, RORB, RORC, RPL19, RPL32, RPL34, RPN2, RPS3, RPS6KA1, RPS15A, RPS27A, RXRG, S100A6, S100A7, S100A9,
S100A12, S100A13, SAA1, SAA2, SAI1, SAT1, SATB1, ATXN7, SERPINB4, SCD, CCL4, CCL7, CCL8, CCL17, CCL20, CCL22, CCL25, CX3CL1, SDHA, SEA, SEL1L, SELENOP, SFRP5, SFTPC, SH3GL2,
SHC1, FBXW4, SHOX2, ST6GAL1, SIM2, SIPA1, SKIL, SLC1A2, SLC2A5, SLC5A1, SLC5A2, SLC6A2, SLC6A3, SLC10A2, SLC11A1, SLC12A2, SLC12A3, SLC15A1, SLC25A1, SLC22A1, HLTF, SMARCD1, SMARCE1, SMN1, SMN2,
SMPD1, SNRPB, SNRPD3, SOD1, SOS2, SOX10, SPINK1, SPINT1, SPN, SPTB, SREBF2, SRF, SSBP1, ITPRID2, SSR1, STAT2, STC1, STIM1, NEK4, SUV39H1, MAP3K7, TARBP1, TARBP2, CNTN2, TBX2,
TCF4, TBX3, HNF1A, TCN1, PPP1R11, TEAD1, TF, TFAM, TFAP2B, TFE3, TFPI, TG, TGFB3, THOP1, TIA1, TIAM1, TIE1, TJP1, TLR5, TSPAN8, TM4SF4, TMSB4X, TNFAIP3, TNNC1, TNNI1,
TNNI3, TOP3A, TP53BP2, TPD52L1, TPM3, NR2C2, TRAF2, TRE-TTC3-1, TRPC1, TRPC6, TSN, TSC2, TTN, TUBA4A, TUBA3C, TUBB2A, TNFSF4, TYR, UBA52, UBB, UBC, UBE2L3, UBE3A, UCN, UCP1,
UCP3, UGCG, UGP2, UGT1A, UNG, UQCRFS1, USF1, USP1, VAV2, VCL, VEGFB, VSNL1, VTN, WNT3, WNT2B, XBP1, XDH, XPO1, YWHAG, ZFP36, ZNF124, ZBTB16, PCAP, LEPQTL1, PAX8,
FZD5, BAG6, TFEB, MAFK, MTERF1, PSCA, LHX3, SLC25A16, SHOC2, FOSL1, USP5, PABPN1, COIL, CDR3, SLC14A2, GDF5, CHAF1B, H3-4, CDC45, EOMES, FZD8, FZD9, PLA2G6, SLC25A11, SNHG3,
CAVIN2, FOXN1, SMARCA5, PKP4, PIK3R3, ELP1, IFITM1, CBX4, CAMK1, LGR5, BHLHE40, PIAS1, DENR, PSMG1, HSD17B6, NUMB, PDE5A, EIF3B, EIF3C, EIF3H, EIF3J, MARCO, B3GALNT1, ADAM19, TNFSF14,
TNFSF12, TNFSF9, ADAM23, RAB11A, FADD, TNFRSF18, TNFRSF10D, TNFRSF10C, TRIM24, FGF18, SOCS2, CCN6, CCN4, HDAC3, TSC22D1, AKAP4, ALDH1A2, APLN, PER2, ZPR1, NAE1, EIF2S2, BCL10, HERC2, MBD4,
SKAP2, TOP3B, USP13, NOL3, RNF8, TM4SF5, SEMA5A, SPAG9, RPL14, SYT7, CLDN6, CLDN2, PKMYT1, DNAJA3, USP10, RGN, SLC16A4, SLC16A3, CCNB2, CBFA2T2, ATG12, DYRK1B, SLC6A5, EXO1, EBAG9,
TMSB10, SLC16A7, DCLK1, LGI1, NOLC1, DLGAP2, GCNT3, PDLIM7, MAPKAPK2, PIWIL1, GPR55, SOCS6, CD83, TRIP10, TGM5, SLIT2, ITGBL1, TSIX, SELENOF, TMPRSS11D, DDX23, ZNF264, NCR1, MED23, MAP4K4,
EIF2AK3, ROCK2, ONECUT2, SLC4A7, MAGED1, EEF1E1, BAG4, BAG3, EI24, CXCL14, BCAR1, SPAG6, BABAM2, SOX13, RBM39, CYTIP, RIN1, NCOR1, TRAF4, TESMIN, ISG15, PPIP5K1, GREB1, BZW1, UBE3C,
ESPL1, ULK2, DCAF1, SART3, PHACTR2, STARD8, KMT2B, HDAC4, LZTS3, SUSD6, PCLAF, EIF4A3, DLGAP5, CUL7, TRIM14, GINS1, LRIG2, MAGI2, PJA2, FCHSD2, RBM19, ARNT2, ZBTB5, MFN2, RBM8A,
GFPT2, MAGEC1, WDR1, AMMECR1, HS3ST3B1, HS3ST2, USP15, RBX1, DMTF1, ACOT8, SRA1, HDAC5, PDCD6IP, PDCD6, RANBP9, UBA2, NR1H3, COX17, HUWE1, EDIL3, TSPAN1, RAD50, KIF20A, ARL4C, PDIA6,
YAF2, TOB1, G3BP1, ZNF197, PSME3, TOPORS, CTDSPL, TRIB1, NBR2, SPRY2, IRX5, STUB1, NET1, APC2, DLEU1, AKR1A1, B3GNT3, CLEC4M, TFG, TRIM22, SEMA3A, ANAPC10, ATP8A1, MYL9, NDC80,
CPQ, RBM14, LYPLA1, TAB1, TADA3, CRTAP, SEMA4D, APPBP2, MYBBP1A, FBLN5, DDX17, IPO8, NEBL, BATF, ANP32B, LAMTOR5, IFI44, TXNRD2, MTHFS, SLCO1B1, SPAG5, RAD51AP1, IGF2BP1, IGF2BP2, YKT6,
SPINT2, CELF2, DLL3, GMEB1, PTGES3, RFPL3, PTTG2, CHL1, PLAC1, NCKAP1, MTHFD2, CCR9, FRS3, NEU3, LYVE1, GADD45G, RNPS1, FASTK, SPIN1, SF3A3, COPS5, METAP2, SLC38A3, KIF2C, CCDC85B,
GLIPR1, DSTN, RIPK3, SOX30, CYB561D2, TOPBP1, ESM1, ADAMTS13, ADAMTS5, CIT, CEP43, PTPRT, FAF1, KIF3A, TREH, MAP4K1, PKP3, ANXA10, HPS5, PDCD10, TP53TG1, CD300A, PARK7, VSIG4, CBX3,
U2AF2, NID2, RAB11FIP2, SEC31A, MLXIP, MORC2, ANKRD6, CLSTN1, FOXJ3, SBNO2, CD93, MAPRE1, ATF6, RAB18, KIN, CCT5, TRIM32, LIMCH1, PLCH1, SPEN, FAIM2, KDM4B, NFASC, PHF8, MPRIP,
DIP2A, MLC1, JMJD6, XPO6, PHLPP1, OTUD3, MGA, BICD2, ESYT1, LARP1, SIK3, LARS2, SIRT5, SIRT4, COMMD3, KCNH4, RYBP, SF3B3, ABCB9, CBX5, SEC61G, CBX7, HEY2, RPL13A, SRRM2,
NNT, SEC14L2, SEZ6L, TSPAN12, LPAR3, PADI4, PRG1, LEMD3, AMACR, BACE1, CBLC, LDOC1, TRIM29, SLC7A11, SMPX, RAB38, KIF4A, TFIP11, FBXO7, QPCT, SLC39A6, GCA, BAMBI, KLK5, NOCT,
ARIH1, MOB4, USP49, TMEM158, ZDHHC5, SOSTDC1, TSLIG3A, ADGRA2, CHMP2B, ACOT11, ATRNL1, CHD5, HERC4, SERBP1, TES, ZBTB20, FBXL3, TIAM2, PTTG3P, NKX2-8, FBXO8, FBXO6, MYCBP, LHX6, NUPR1,
PLEK2, SLC17A5, HEYL, RGS17, MYEOV, HAVCR1, SNORA71A, RNU1-1, STEAP1, OPLAH, SND1, MTBP, B3GAT1, DKK4, SIGLEC9, DISC1, IL17B, GPKOW, DHDH, RBMS3, RBMX, STK39, HTRA2, DLL1, TMEM14A,
FLVCR1, COMMD5, HIPK2, ASAP1-IT1, LINC00339, COMMD9, MYLIP, BRD7, CLEC2D, RACGAP1, USP25, CARD10, YPEL1, STRN4, CCDC106, EEF2K, PADI1, LRP12, OBP2A, ERO1A, EFEMP2, TBX21, VSX1, ERVW-1, STOML2,
KLK14, G0S2, SYCP3, IL20, IL21R, F11R, STMN3, ASCC1, ADIPOR1, ANGPTL4, CHCHD2, SDF4, LEF1, HERC5, CKLF, CPA4, NUSAP1, CLDN18, IGF2-AS, MZB1, TBC1D7, NRN1, PLAC8, WT1-AS, HOOK1,
UBR5, ATRAID, UCHL5, POLK, GULP1, DCDC2, LARS1, TRMO, SIRT7, IL23A, HDAC7, ARMCX3, TDP2, AZIN1, TRIM33, OTUD6B, RTRAF, YPEL5, TPPP3, CPSF3, CMPK1, ERAP1, MYOZ2, ADA2, LRP1B,
MBD3, ADAM22, PTOV1, IL20RA, IL20RB, ANLN, MOV10L1, FBXW5, PRMT7, DHX29, EPB41L4A-DT, UGT1A7, L1TD1, UGT1A9, DDX56, INO80, CCNJ, FBXL19, TMEM106B, CRLS1, SLC35F2, MPHOSPH8, XAF1, FBLIM1, PCSK4,
PPP1R12C, RNF111, TET2, SAMD9, SYTL2, ALKBH5, INO80D, CASZ1, NSD3, SEMA4C, YTHDF1, DUS2, RASIP1, LIME1, COMMD4, SDHAF2, TESC, LAMTOR1, MARCHF1, EPN3, ATG16L1, GABPB1-IT1, FEZF2, ATG2B, RALGPS2,
ANO1, PRPF38B, HEATR1, ELP3, RBM23, MSTO1, RFWD3, SHQ1, CEP55, SBNO1, SETD5, DPPA4, MOB1A, SLC38A7, IMP3, SLC29A3, HJURP, IMPACT, LGR4, PIDD1, ZNF331, YOD1, TRPV6, DDX43, SAGE1,
IL17RB, RBM38, SOX6, CHRNA9, TENT5A, KIF16B, ASAP3, SLC39A4, PRPF40A, URGCP, YEATS2, IARS2, CCDC88A, NDC1, DOK4, CEP72, CNDP2, PRR11, TDP1, MBD5, RIOK2, DEPDC1B, TRERF1, FOXJ2, PAG1,
CAND1, WWC3, BRK1, USE1, ASH1L, ZNF395, MESP1, ACSS2, APOM, ALG1, PCDHB13, KIAA1217, SLC2A4RG, TCEAL7, COXFA4L2, PNO1, MFF, XAB2, OTUD7B, POGLUT1, PLSCR4, CASS4, TIGAR, RAB25, CD177,
PHTF2, TRIM54, MCOLN1, ADGRG6, AICDA, RHOJ, S100A14, RAB22A, SPC25, SCYL1, NDRG3, CRACD, MTUS1, XPO5, SERINC1, ZNF398, PCDH10, CRAMP1, CFAP97, KLHL1, ZSWIM5, NHSL3, PHRF1, SHTN1, EPG5,
SCUBE2, TRIB3, RBAK, LSM2, SLAMF7, NGB, CREBZF, ZNF71, JAM2, SCAF1, ELAC2, MIIP, NECAB3, NOD2, ABCG4, RAB17, FBRS, RNF25, AZI2, HIF3A, HHIP, CPEB1, TTTY15, PDIA2, ILRUN,
IL25, KLC2, PCDH20, LPIN3, RTN4R, WNK2, OTUB2, RHPN1-AS1, FTO, MAPKAP1, PPDPF, HMGN5, BIRC7, PAGR1, SLC52A2, CHPF, TCTN1, ADIPOR2, GALNT14, MCPH1, ARHGAP10, NEIL1, RTL10, TBL1XR1, PALB2,
ZNF668, ELMO3, GSDMD, SHCBP1, HAND2-AS1, VASH2, ALG13, RABEP2, LPCAT1, LINC00472, GRHL2, MINDY3, NAA25, NRSN2, TRIM46, ZNF703, CTC1, MUS81, FUZ, ALPK1, NAA50, TRIM45, MTERF2, MED28, TET1,
ULBP1, TNKS2, SLC44A4, ITIH5, SETD7, TSPAN14, RNF146, ZNF205-AS1, CDCA3, CRISPLD2, ATG10, ITCH, MARVELD1, RASSF4, CCDC8, HORMAD1, USP44, KAT8, ZCCHC9, RPAIN, GINS4, SARNP, COXFA4L3, LZTS2, SYVN1,
ACSS1, MAK16, MAP1LC3A, MT4, KISS1R, IL38, HINT2, IL17RC, LMNB2, ZNF503, ORAI1, ARHGEF39, MASTL, RITA1, DISP1, NKD1, SLC22A16, TRIM4, ATG16L2, TRIM15, TSPAN18, BMF, STARD13, LINC00473, PAGE5,
JPT2, DPP9, TRIM47, RCCD1, CABLES1, TIMD4, TMEM88, CHMP4C, TIMM50, MILIP, DTD1, H2AC25, ORAI3, FOXP2, CDCA5, TUBA3D, CMTM1, SACK1F, TRIM9, CARD16, SCAND3, MARCHF3, FBXO17, UHRF2, TNFRSF13C,
ALPK2, BATF2, DNTTIP1, FOXP4, OLIG1, MRGPRD, ANIB1, HSPA12B, SNAP47, LRG1, ARAP2, AGAP2, MRGPRX3, MRGPRX4, PRAP1, C10orf90, ANKRD22, CYP2R1, TMEM132D, LYLDT1, TPPP2, MTFMT, PAQR4, SPNS2, WTIP,
NR2C2AP, HMGB4, EDARADD, KLF17, ARHGEF19, DRAM2, CIMIP1, RBM45, OSR1, KCNH8, CRYBG3, AFAP1L1, GPR151, STXBP5, CKS1BP7, CHODL, DYNLL2, UBE2F, CACUL1, SESN3, PIWIL4, PRIMA1, PWAR1, ARHGAP27P1, TRIM16L,
KLC3, SPC24, ICMT-DT, IL23R, RNF187, GNAS-AS1, HORMAD2, GPBAR1, LBX2-AS1, RNF38, SHISA3, KLB, DAB2IP, CNKSR3, ZNF746, RDH10, FAM201A, TMTC3, FSIP1, TRPV3, OXER1, LINC00858, COMMD6, RHOV, PDIA3P1,
PGAM5, ZNF367, DTX3, ARID2, PAOX, MLKL, DAND5, TMEM17, TRIM65, RDM1, CMYA5, TUBB, LGI3, NAIF1, SFTA1P, VWCE, DDIAS, LTO1, HEPACAM, ALKBH3, GPRC6A, SACK1B, KCTD20, ZNRF2, PELI3,
FNDC5, CERS6, ANGPTL5, CACNA1G-AS1, PCSK9, GK5, TINCR, FRMD3, GCSAM, SGMS1, MRGPRX1, ADGRF1, IFNL1, CSNK2A3, RASSF3, PRECSIT, CHAMP1, LINC00641, FBXL19-AS1, PICART1, CISD3, CAVIN1, ZNF326, LINC00319, MIF-AS1,
STPG4, DDX51, CELIAC2, RAB37, SNAI3, LINC00221, S100A7A, TSPAN33, VSIG1, ZNF677, BARHL2, NMRAL2P, SERINC2, LINC01193, LINC01116, LINC-PINT, IL31, TIPE3, HES5, SNHG17, OGFRP1, FEZF1, USP27X, OR3A4P, HES3,
PCNX3, TOB1-AS1, LINC00511, MBNL1-AS1, LINC00243, GASAL1, MIRLET7A2, MIR105-1, MIR1-2, MIR124-1, MIR124-2, MIR124-3, MIR125B2, MIR129-1, MIR129-2, MIR147A, MIR15B, MIR16-1, MIR181C, MIR188, MIR196A2, MIR208A, MIR26A1, MIR299, MIR302A,
HPC4, BLID, ZYG11A, TRIM67, LINC01123, THUMPD3-AS1, NRARP, VN1R17P, OR2J3, GPR166P, MIR302B, MIR324, MIR369, MIR373, ERVK-7, PLF, RGMB-AS1, DUXAP8, DUXAP10, JPX, MIR362, MIR20B, MIR409, MIR489, MIR491,
MIR496, MIR193B, MIR520E, MIR520F, MIR526B, MIR519D, MIR527, MIR501, MIR505, MIR507, LINC00589, ERVK-8, MIR483, SNORA3A, ECSCR, CERNA2, FLVCR1-DT, NR2F2-AS1, MT1IP, RASSF10, MNX1-AS1, GAS6-AS1, XAGE1B, XAGE1A, NME1-NME2,
MIR539, MIR545, SNORA78, SNORD66, SNORD76, SNORD78, MIR33B, MIR449B, MIR561, MIR575, MIR576, MIR585, MIR589, MIR592, MIR599, MIR612, MIR629, MIR647, INS-IGF2, MIR653, MIR655, CASC8, LINC01433, HULC, CT45A2,
NBAT1, STXBP5-AS1, LOC730101, TDRG1, MIR802, HPP1, MIR300, MIR541, MIR147B, MIR877, MIR665, MIR301B, MIR942, MIR944, MIR190B, MIR760, MIR939, MIR365A, TNK2-AS1, VPS9D1-AS1, C20orf181, SYCE1L, SACK1A-AS1, HOXA-AS3, CD24,
KDM7A-DT, KLLN, LINC00426, LINC02418, CASC11, LINC00173, LOXL1-AS1, LINC00630, MIR1183, MIR1275, MIR1182, MIR1287, MIR1914, MIR1298, MIR1256, MIR1297, MIR1976, MIR1238, MIR1197, MIR1908, MIR1305, MIR548L, MIR1244-1, BABAM2-AS1, FAS-AS1,
ZEB2-AS1, MIR718, MIR762, MIR449C, HOTTIP, H3P41, MIR3188, MIR4317, MIR4293, MIR4301, MIR4270, MIR3120, MIR4262, MIR4257, MIR4299, MIR3163, MIR3619, MIR642B, MIR3666, PCAT19, GAPLINC, LINC01133, LINC01088, LINC01672, GAS5-AS1,
LINC00963, MIR210HG, LINC00958, LINC01234, DSCAM-AS1, PXN-AS1, LINC01354, LINC00665, SNHG16, RBM14-RBM4, RAB4B-EGLN2, MICOS10-NBL1, ERVK-10, ERVK-9, ERVK-21, MIR4458, MIR4465, MIR4782, MIR4677, MIR4735, MIR4443, LINC00702, H3P12, HIF1A-AS1, ERVK-18,
MIR5100, MIR5195, HEIH, ERVK-25, ERVK-24, FALEC, COMETT, LINC01436, LSINCT5, PRNCR1, GATA2-AS1, DNM1P50, IATPR, LNCNEF, MIR6507, MIR6754, DDH2, CASC19, LINC01288, FOXC2-AS1, GACAT3, LINC01638, LINC01614, ERVK-19, NKILA,
WSPAR, CCEPR, LINC01852, LINC02602, SNORD138, TBILA, LINC02605, LNCRNA-ATB, H3P40

Disease: Non-Small Cell Lung Carcinoma
UMLS: C0007131
